Organism: Homo sapiens
Source: miEAA, miRWalk GO mature

microRNAs (29):
hsa-miR-1-3p hsa-miR-106b-5p hsa-miR-124-3p hsa-miR-125b-5p hsa-miR-1292-5p hsa-miR-1296-5p hsa-miR-1307-3p hsa-miR-137-3p hsa-miR-148b-3p hsa-miR-149-5p hsa-miR-155-5p hsa-miR-16-5p hsa-miR-192-5p hsa-miR-193b-3p hsa-miR-195-5p hsa-miR-20a-5p hsa-miR-25-3p hsa-miR-26b-5p hsa-miR-29a-3p hsa-miR-30c-5p hsa-miR-320a-3p hsa-miR-34a-5p hsa-miR-375-3p hsa-miR-484 hsa-miR-605-5p
hsa-miR-615-3p hsa-miR-744-5p hsa-miR-877-3p hsa-miR-935

microRNA set: GO0071204 histone pre mrna 3 end processing complex
